DISEASES Curated Gene-Disease Association Evidence Scores
Organism: Homo sapiens
Source: Harmonizome
disease gene evidence scores by manual literature curation

TNF (polyneuropathy)
ATP2A1 (brody myopathy; OMIM mapping confirmed by DO. [SN]. (Human Disease Ontology, DOID_0050692))
AMT, GLDC (glycine encephalopathy; An amino acid metabolic disorder that involves abnormally high levels of the amino acid glycine in bodily fluids and tissues. (Human Disease Ontology, DOID_9268))
PTPN22 (vitiligo; A disorder consisting of areas of macular depigmentation, commonly on extensor aspects of extremities, on the face or neck, and in skin folds. Age of onset is often in young adulthood and the condition tends to progress gradually with lesions enlarging and extending until a quiescent state is reached. (Experimental Factor Ontology, EFO_0004208))
CLCN5, DMP1, ENPP1, FGF23, PHEX, SLC34A3 (hypophosphatemia)
SHOX (turner syndrome; No OMIM mapping, confirmed by DO. [LS]. (Human Disease Ontology, DOID_3491))
ALPL (hypophosphatasia; OMIM mapping confirmed by DO. [SN]. (Human Disease Ontology, DOID_14213))
ATXN3 (machado-joseph disease; A spinocerebellar ataxia that is characterized by slow degeneration of the hindbrain and has_material_basis_in expansion of CAG triplet repeats (glutamine) in the ATXN3 gene. (Human Disease Ontology, DOID_1440))
ATP1A2, ATP1A3 (hemiplegia)
FLCN (pneumothorax)
FKRP, FKTN, CRPPA, LARGE1, POMT1, POMT2 (walker-warburg syndrome; OMIM mapping confirmed by DO. [SN]. (Human Disease Ontology, DOID_0050560))
AHCY, GNMT, MAT1A (hypermethioninemia; An amino acid metabolic disorder that involves an excess of the amino acid methionine, in the blood. This condition can occur when methionine is not broken down properly in the body. (Human Disease Ontology, DOID_0050544))
ABCD1 (adrenoleukodystrophy; A leukodystrophy that disrupts the breakdown of very-long-chain fatty acids resulting in progressive brain damage, failure of the adrenal glands and eventually death. (Human Disease Ontology, DOID_10588))
GLB1, GM2A, HEXA, HEXB, PSAP (gangliosidosis)
NOD2 (blau syndrome; An autosomal dominant disease characterized by familial granulomatous arthritis, uveitis and skin granulomas caused_by NOD2/CARD15 mutations. (Human Disease Ontology, DOID_0050678))
FLNA (intestinal obstruction)
FGFR2 (crouzon syndrome; A craniosynostosis that involves premature fusion of certain skull bones. This early fusion prevents the skull from growing normally and affects the shape of the head and face. The disease is associated with mutations in the FGFR2 gene. (Human Disease Ontology, DOID_2339))
SHOX (gonadal dysgenesis; A hypogonadism that is characterized by a progressive loss of germ cells on the developing gonads of an embryo. (Human Disease Ontology, DOID_14447))
EGLN1, EPAS1, EPOR, VHL (primary polycythemia)
FGFR3 (hypochondroplasia; An osteochondrodysplasia that has_material_basis_in mutation in the FGFR3 gene which affects ossification of cartilage and results_in short limb dwarfism. (Human Disease Ontology, DOID_0080041))
FLT4 (lymphedema)
AIP, GNAS, PDE11A, PDE8B, PRKACA, PRKAR1A (cushing's syndrome; An adrenal gland hyperfunction that is caused by overactivity of the adrenal cortex caused by a tumor of the pituitary gland. (Human Disease Ontology, DOID_12252))
ERCC2, ERCC3, GTF2H5 (photosensitive trichothiodystrophy; OMIM mapping confirmed by DO. [SN]. (Human Disease Ontology, DOID_2960))
STK11 (peutz-jeghers syndrome; OMIM mapping confirmed by DO. [SN]. (Human Disease Ontology, DOID_3852))
ANKH (craniometaphyseal dysplasia; An osteosclerosis that has_material_basis_in mutations in the ANKH gene which results_in progressive thickening located_in skull and abnormally shaped ends of long bones in the limbs. (Human Disease Ontology, DOID_0080033))
AGPAT2, BSCL2, CAV1, CAVIN1 (lipodystrophy)
DHCR7 (smith-lemli-opitz syndrome; OMIM mapping confirmed by DO. [LS]. (Human Disease Ontology, DOID_14692))
WRN (werner syndrome; OMIM mapping confirmed by DO. [LS]. (Human Disease Ontology, DOID_5688))
PCCA, PCCB (propionic acidemia; An organic acidemia that involes a nonfunctional propionyl CoA carboxylase affecting conversion of aminio acids and fats into sugar for energy. (Human Disease Ontology, DOID_14701))
HEXB (sandhoff disease; OMIM mapping confirmed by DO. [SN]. (Human Disease Ontology, DOID_3323))
